ELF1 (E74 like ETS transcription factor 1)
Homo sapiens, ChIP-Atlas target genes

Method: ChIP-seq peaks within 1 kb of the transcription start site, averaged over public experiments; at most 1,000 genes are listed

Genes ranked by mean peak score (1000):
SKIC2 NELFE CIAO3 CFAP410 EDEM2 SCNM1 LYSMD1 HIPK1 ING4 ZNF180 TSSK6 NDUFA13 SSR3 RBM34 GAPVD1 VPS33A SLX1B SLX1A BOLA2B BOLA2 MTFR2 RBSN BOLA2-SMG1P6 ZNF169 FRG1
C19orf53 CSTF1 AURKA GARS1 TTC16 PTRH1 PGBD4 EMC7 ARB2A TMEM94 SNRPB2 RSU1 ZNF277 DOCK4 SHKBP1 MIEN1 VPS41 PCM1 FBXO46 VPS4B ATP6V0D1 PCOTH MIPEP NTAN1 SF3B5
GATAD2A MTMR9 SDF4 B3GALT6 CYBC1 TMEM208 FBXL9P RPL6 PTPN11 TM9SF1 KICS2 GNPAT FSAF1 ADPGK CHCHD5 MED15 CCDC61 MAP1LC3B FBXO31 KTI12 WBP1L ZFPL1 CDCA5 CHMP1B RTF2
ZNF317 CLN3 MRPL44 FANCD2 ARPC1A RBM7 C11orf71 CD2BP2 RAB11FIP2 DIAPH1 RPS19 ZBTB17 AATF WWP2 CYB5R4 CHMP4B FICD PES1 PPP1R11 COX7C CCDC137 ASPSCR1 BLOC1S5 POLR2M RAD50
CSNK1G1 ATG4C DNAJC14 LMAN2 TEPSIN NDUFAF8 DIDO1 SPG21 ZKSCAN1 NUDT13 ADIPOR2 GTF2H3 EIF2B1 VAC14 GID8 SPRTN EXOC8 MTCH1 LLPH CWC25 FAM32A CCDC174 BRMS1 RAD51D TTF1
MON1B ULK4 IPPK EIF1B PIGBOS1 PIGB ZNF765-ZNF761 ZNF765 ZNF845 C6orf89 RPL32 LHPP MICU2 BROX AIDA LYPLA2 PPP1R21 IMP4 VMA22 SLBP DUSP28 ANKMY1 SUDS3 WFDC3 DNTTIP1
TAF12 ZAR1L BRCA2 SBNO2 USP36 TMEM186 PMM2 NCBP2AS2 NCBP2 CDK11A SEC31A PIGC DNAJA3 UGGT1 STYXL1 USE1 NSUN5 NUDT18 LDAH NOL10 SYF2 ZNF766 RMND1 DCPH1 LTO1
TOR1A XPOT BRAP ACAD10 CYB561D1 DAZAP2 VTA1 NMBR CDIN1 SPATA33 OXNAD1 DPH3 PHKG2 GPR137 ZBTB24 TAF2 AP4E1 RPL27 STK4 ATR TBL3 SCYL3 HPS1 SF3B2 TRUB1
SYNJ1 TRNT1 WASHC2C UFD1 CDC45 MON2 EXOC1 TMEM181 AKIRIN2 TOPORS TZMP1 FAM219A DNAI1 ARMC5 COQ9 CIAPIN1 CATSPERG WIPF2 ATP6V1H BLOC1S3 AP5Z1 SNF8 UMAD1 KIF3B SMUG1
SLC38A10 TRAPPC6A AP1M1 CTU1 DCAKD RAB1A GTPBP10 IQCH AAGAB VPS33B INVS ERP44 MITD1 ZNF701 CCZ1B ARPC3 FAM228B LRRC59 ZNF419 RPL37 GTSE1 MTIF2 YJU2 SASS6 HPS5
GTF2H1 POLR2J3 TRMT6 MCM8 ATP5MJ LRRC8A KYAT1 LRIF1 ZFAND3 EIF2B5 RPS6 MFF SZRD1 UBXN4 PGS1 SLC25A32 DCAF13 OPA1 NMT1 FBXO32 TSR3 GNPTG RBM45 VPS16 PCED1A
GSPT1 JOSD2 PSMD4 MRPL24 SLC35B3 NOB1 RPS3A ZNF384 TFB2M CNST VPS53 HMGB1 USPL1 STAM2 SF3B6 FYRD1 ERV3-1-ZNF117 ERV3-1 GPS2 FKBP1A SNRPE DYNLT2 ERMARD UFC1 TMEM248
NARS1 MAN2B2 SLC35F5 ADPRHL1 SLC35A3 ZNF611 HGS ARL16 KIF14 TMEM222 LAS1L WASHC5 NSMCE2 MED10 CUL9 TFIP11 MYL12B WDHD1 SOCS4 PABPC1 NDUFS2 RABEPK VPS8 DPM2 VMA12
POLDIP2 ZC3H10 RAB4B ZNF787 CRTC2 C10orf143 ZNF468 PUS1 PIGO EXOC2 UBE4A OBI1 INO80B PEX12 TPRKB ERICH1 ZNF226 ZDHHC24 ACTN3 PSMD14 MMUT CENPQ UGP2 ANXA4 DR1
AAK1 L3HYPDH JKAMP CCNDBP1 ZNF430 TRADD FBXL8 ZMAT2 CARS1 ACTR6 NRAS MRM1 NEK11 ASTE1 NOL11 ZNF160 FCF1 AREL1 DHX37 USP8 ACBD5 GDAP1 MRE11 ANKRD49 ERCC5
FDXR TTC14 E2F4 FBXW2 TTC13 BBS10 DYNLRB2 KLHL18 KIF9 ZNF333 RABEP2 C2orf42 DDX49 COPE CHFR WDR1 ZNF622 BIN3 RABL2B RPS7 MTERF1 NAA60 DDX56 SLC38A12 NAT9
UVRAG CDC14B ETFDH C4orf46 SDHAF2 CPSF7 TCP1 MRPL18 MKRN1 PIGW MYO19 RAB5C EIF3D ASCC2 FAAP24 CEP89 PDE12 SYNRG FADD DCLRE1C PPIL2 PRKDC MCM4 SPTLC1 SART1
FBXW7 ZNF436 OTUB1 SLC35E1 RABL2A DPP3 YKT6 METTL6 EAF1 PSMF1 GOLGA5 SLC35B4 ZNF708 SLC39A9 ERH PLEKHA1 GALE HARS2 HARS1 CLPTM1L DHDDS RNGTT ARHGEF18 TNPO3 SAP30L
TECPR1 NUP214 PIP4K2C RPS3 NARF IBA57 ZC3H3 ARF4 FZR1 ELMOD2 FBXO25 CASP8 NMRAL1 HMOX2 RIPK1 CLPTM1 MYBL1 RPS27L WWOX MRPS23 CRADD KXD1 TOPBP1 TF FBXO38
ZMYND12 PPCS CCDC30 ATP13A1 KLHDC4 UBL7 INO80C CDK11B RSRC1 DPP9 CHMP4A YTHDF2 TOMM6 TBK1 LTN1 EBNA1BP2 CFAP57 ATG16L1 SMIM15 WASHC2A ZFYVE27 TRAF7 CBLL1 PPP4R3B KCTD13
UBE2L3 THAP5 DNAJB9 SLC25A46 SPATA6L PLPP6 INCENP BRCA1 CCNT1 RNF20 ZDHHC6 VTI1A SF3A3 TMEM234 EIF3I GNAI2 CHD8 DDIT3 LEMD2 TM2D1 MRPL52 DDX23 TMEM260 DDX21 NPRL2
CYB561D2 ZNF417 ZNF350 HEATR1 ZNF26 APRT DARS2 CENPL DDOST MEIS1 AURKAIP1 WDR3 GDAP2 GOLGA1 RPL29 ZNF124 USP20 C9orf78 RB1CC1 EIPR1 TRAF6 RAG1 CCDC117 ZNF324 MAT2B
UBOX5 FASTKD5 ZKSCAN5 EFTUD2 DNAAF19 ZNF133 OSTM1 YJU2B SECISBP2 TVP23B DNAJC2 KCTD5 ATG5 SND1 TBP PSMB1 BZW1 RBM19 WDR24 TIAL1 NAGLU UNC45A FANCF BOD1L1 SCAMP2
RBM3 CYP20A1 ELAC2 UBA52 TRIP4 GOSR2 CCDC126 MYO9B HAUS8 MED11 SACM1L MLEC PRMT3 ZNF331 TMBIM4 ZNF572 TMEM33 ZGPAT ARFRP1 ZNF230 PSMA4 FNTA TOP3A SMCR8 HIRIP3
POLR2C GHITM FAM174C APPL2 ZNF721 PIGG ATG7 NSUN3 DHFR2 GRPEL2 AGL TANGO2 GPATCH4 SLC39A11 HIKESHI COASY TSLIG1 RBBP4 STK35 KLHL2 KRABD5 RCE1 ZCCHC7 UEVLD MRPL27
EME1 VAMP7 RCAN1 AK3 KCTD18 TMEM127 CIAO1 VPS13B ZSWIM6 RUBCN TPM1 PDCD6IP TAF1C PDCD6 ZNF92 MED4 ANKRD42 NUDCD3 RECQL GOLT1B ZNF18 EIF2AK1 LIN37 ZDHHC12 PARN
STXBP2 ARK2N EXOC4 GBA1 ID2 NTAQ1 RPL23 SUPT3H COQ10B PEX16 NFATC2IP UQCC4 VCPIP1 C8orf44-SGK3 SPHK2 RPL18 TMEM115 KHDC4 TDG SLC9A8 ARHGEF1 MINDY3 GUF1 CCNL2 SLC35A5
ATG3 KNTC1 SDHD RNF4 RUSF1 STOML1 UBAP2L LTAP1 NBPF11 AP1S2 LAMTOR5 FSIP1 SUGT1 ZNF221 TEN1 ACOX1 DYNC1I2 AOPEP CDK9 SMAP1 RMDN2 VPS25 PDCL3 SETD4 OS9
ZNF398 ALAD EIF2S1 ATP6V1D ZZEF1 CYB5D2 TOMM40 UBXN1 ZNF425 CCZ1 ZSCAN32 ZNF174 TMEM175 GAK CREBRF VPS37C MRPL38 RMDN1 GABPB2 ZNF460 PHRF1 WDR11 SLC25A26 TM9SF4 PLA2G6
ZNF140 CIAO2B CES2 PARG NAT1 TMX1 SNAPC5 SAP30BP RECQL5 FASTKD1 ING5 ZNF268 RABGEF1 WRAP73 XRCC4 TMEM167A SUPT5H SLC38A9 RFT1 WHR1 DXO MKNK1 PDPK1 STK11IP GTF2A1
NUP153 NR1H2 MAK16 APTX SUGP1 MAU2 SFT2D3 TIMM13 TRMT44 ACOX3 CDK7 VPS72 LRRC47 GATAD1 RMC1 RBM12 CPNE1 CLINT1 TXNDC17 KIAA0753 SFT2D2 ZSCAN25 KRIT1 ANKIB1 CHMP5
BAG1 PRORP PPP2R3C GPATCH8 PEX26 STK25 ZNF600 ARHGDIA ABCB8 GRWD1 TAF1B ZNF408 ARHGAP1 XAB2 SGO2 POLR2J ALG10B CLK3 ZFP69 CEP162 ACYP2 NBPF12 CRB1 PPP1R15B CCAR2
PURB SLX4 NUMA1 LRTOMT DNAH7 RACGAP1 ZNF24 FAM168A FASTKD4 WDR83OS WDR83 SERP1 EIF2A GMPPA TINF2 SMG7 CGGBP1 XPO5 POLH COX14 TADA3 ARPC4-TTLL3 ARPC4 ZNF761 WDR87
SIPA1L3 XPC LSM3 ZFAND2A SIRT7 ERLIN2 ZNF747 ORC4 MBD5 GAR1 PSMA6 ZKSCAN3 RAB18 MUL1 TIMMDC1 MIA3 TPR ODR4 GCC1 EIF5A2 RPS27 MAF1 USP42 TAF1A DHX33
PMM1 RAPGEF6 IDH3A SHLD1 ARHGEF7 ZNF284 BORCS5 THADA COPB2 DDX47 PRPF6 TSSC4 EIF3H G6PC3 YRDC C1orf122 UTP23 DBT RPS14 PRR14L FOXA3 ZNF414 TMEM101 GOLGA3 TMEM38A
SMIM7 XRCC2 PPIL4 FAM120B SKP2 LMBRD2 MORC3 TAF11 SRPRA COG7 CHERP KAT7 EXOC5 AP5M1 WDR4 ADPRS SYMPK PHF11 LONP2 ABCC11 BRIX1 DCAF7 C8orf76 TMEM203 NDOR1
HELB COG3 NUP42 SCAND1 SF3B4 PC ANKRD17 MVB12A SLC61A1 GLYCTK ZNF557 TTC23 LRRC28 CLTC CEP55 RPL34 CANX GTF2A2 THOC3 ZNF70 AP3B1 RAD23A ZNF83 SPPL2A PSMC4
WDR74 DHX8 PHB2 SEC14L1 TOR1AIP1 RARS2 ORC3 ZNF528 NABP2 PRRG2 NOSIP MYBBP1A TMEM71 PHF20L1 NCSTN COPA RNF181 PPP3R1 LUC7L2 FMC1-LUC7L2 FMC1 ZFYVE16 ZNF225 SLC25A1 ZNF587
KIF2A ERI1 TMEM230 ZNF654 BORCS6 COMMD4 CHMP2A RPL27A M6PR KLRG1 CDC42 ZFP62 RNH1 GPATCH1 DPY19L4 GTF3A RHOT2 TRNAU1AP MCRS1 SP2 ZNF740 CSAD YWHAB IDH3B CHURC1-FNTB
CHURC1 RPL26 SEC61G B3GAT3 SPATA4 CLP1 PTPN1 SNIP1 ODF2 HSBP1 TOGARAM1 KLHL28 UBE3B PSMD12 PRMT6 COG2 ZNF397 DENR MAGOH TRIM35 PTK2B TSG101 ZNF416 IPO13 TPRN
